GO term: protein demalonylation
Species: Rattus norvegicus
Database: Gene Ontology annotations
Description: The removal of a malonyl group (CO-CH2-CO), from an amino acid residue within a protein or peptide.
Identifier: GO:0036046
Parent terms: is a protein deacylation
Child terms with annotated genes: peptidyl-lysine demalonylation (1)
Aspect: biological process
Evidence codes: ISS sequence or structural similarity

Genes annotated directly (1):
- Sirt5 (sirtuin 5): involved in, ISS
